# CHEK1 (checkpoint kinase 1)

Organism: Homo sapiens
Source: KEA3, PhosD.All library
Content: substrates predicted by PhosD

Predicted substrates (535):
DPF3 MAPK11 AXL EZH2 PSMC3 MAPK14 TRIM28 IFNGR1 FCGR1A DPF1 SETD2 ROCK1 BRF1 PTK2B PLCG1 RPS6KA3 FEM1B KMT2C WNK1 MNAT1 RASSF1 TP63 COP1 MKRN1 NFYB
RAD51B RNF39 CD3E MDM4 MCM5 PIK3R2 CCNC ERBB4 E2F4 CUL9 MAP3K3 REL PRKD1 NFKBIE MAPK1 ETS2 TAF15 RECQL4 PDCD11 PRKAA1 L3MBTL1 NUB1 H2BC26 NOTCH4 ATM
CCNT2 MAPK3 CASP8 RASA1 CSE1L SRC IGSF8 FYN H3C13 SETDB1 PRKCD PAK1 PSMD10 CDKN2C SRPK1 RIPK1 BAZ1B STAG1 STAT6 DDX5 SCYL1 MELK MAST2 PSMD2 CSF2RB
NUAK1 VPS4A KMT2D CDK6 MARK2 CBLB NOTCH2 TNK2 RPL8 MAP3K7 RASSF2 ASB16 TANC2 CUL4A DUSP8 NOL3 RUVBL2 CASP10 VAV2 SUV39H2 H3-3A PA2G4 RAD54B NFKBIB CDK8
RNF128 GRB14 CDK14 PSMD3 TNFRSF10A EPOR RADIL CCND3 KPNA2 IKBKB PSMD11 LNX2 H1-5 TP53BP2 MACROH2A1 PIK3R3 NXF1 CENPS PIM1 THOC1 CILK1 CFLAR MCM8 EGFR CDK2
HELLS ERCC3 RNF34 NFKBIA UBASH3B PPFIBP1 MTOR CUL1 BIRC3 SUPT6H ERBB3 NCK1 WRN RECQL5 SUPT3H ANKZF1 PKP4 H2AX LONP1 EIF2AK2 LATS2 FANCE RNF2 ANK2 E2F2
PTPN6 CDK3 CD19 STAT5A RASSF5 PAX2 CD22 MAPKAPK5 H2BC21 MCM6 DYRK1A HLA-C TAF9 TAF9B SUV39H1 DCAF1 SYVN1 RPA1 PRDM6 MSL2 CCNH KMT5A H3C1 CBL GSK3B
COPS4 DVL2 ORC1 PUM1 PSMC5 ARIH2 COPS3 PTK2 ARRB1 PIK3R1 RAD54L LCK E2F1 MUL1 DCUN1D1 ANKRD17 RELA SOCS1 RAD18 E2F5 DGKZ ERCC6 ORC4 H2AC18 STAT1
PPP2R1A HTT CHD8 SLA PAX6 CLTC VRK2 IL2RB PSMC4 BLM RNF8 BCL3 RNF144B KPNA3 RACGAP1 KIT N4BP2 CASP9 RPS6KB1 MAPK9 PRDM2 TGM2 TRAIP EHMT2 GPS1
AKT1 TEC CAMK1D ABCC2 RPS6KB2 NPLOC4 RYK NOTCH1 NEK9 NLK RAF1 PHF21A RFWD3 MAP3K8 ELF1 ANAPC2 TRAF6 TFDP1 L3MBTL3 PLK1 SPI1 SIRPB1 TP73 LYN H3-5
NFKBIZ CEBPZ GRB2 COPS2 JAK1 CCNE1 TBK1 YBX1 SPIB CLK3 CCND2 INPP5D MAPK7 RAD51 MCM7 GRAP2 PDGFRB VRK1 ASB9 CD4 MET RPA2 TNRC6B PIK3CG CRKL
PIK3AP1 TNFRSF1A MYBBP1A STK11 PAX8 PSMD6 LCP2 RPS6KA2 H2BC3 H2AZ1 CSNK1D DDX17 ATAD2 KMT2A DAPK3 PRKCA SMARCA4 CDK5 NEK1 TRIM37 RPS6KA5 MAPKAPK2 RNF40 CHUK E2F3
IL3RA ASH1L CCND1 EIF4A3 NOC2L IRF1 PPP2R1B RELB LRRK2 USP25 H3-4 TRIM55 DMC1 HIPK3 ETS1 MAP4K1 TP53 TFDP2 RAD23A CCNA2 CASP2 TRRAP CDK7 ASB2 IPO4
LTK NFYC STK4 OBSL1 UHRF1 TLK1 CHD3 XIAP CAB39 TRIM59 KMT5C PPP2R5C H2AC4 EHMT1 CDK4 BRSK2 HUWE1 AURKB IGF1R AFDN SMARCA1 KDM1A MYD88 RB1 PTPRO
ATR DDX46 CD79B TXNIP TRAF3 IRF3 DAPK1 FCGR3A BMX SF3B1 ERRFI1 SETMAR BMI1 DYRK1B RFC1 SMARCD1 SMARCA2 IFI16 SFMBT1 PPP2R5A H4C16 AURKC MIB1 H2AC20 CHD1
FANCM SETD1B AURKA PML MCM4 BARD1 BTK MAP3K1 XRCC3 SHC1 H1-1 TTK KPNA4 NEK11 CTNNB1 TSSK6 CDC7 TAF6 KPNA1 ZMYND11 VCAM1 LATS1 RAD51C NABP2 BLNK
EP400 RBL1 RBX1 TRIM46 KPNB1 BUB1B LRSAM1 HCFC1 TP53RK ICAM1 TRIM24 BRCA1 KAT6A RAD51D SHARPIN PAK4 CABLES1 IRF8 CCNT1 MGA CHD1L CD79A CUL3 EWSR1 IRF2
CENPA NFKB1 TOPORS DPF2 RNF144A HIPK2 UBE2K SH2B2 MPHOSPH8 UPF2 ALK ABL1 CDC25B TONSL ANKRD2 SMYD2 FRK BRIP1 CSNK2A1 CDC25A PRKDC TAB2 PPFIA1 SH3BP2 RUNX2
TRIM32 EPHA3 MCM2 PPP1R13L CUL5 KMT2E PPP1R13B TRIM39 PRKCB CNKSR1 TRIB3 RFFL SMARCC1 CDKN2A SETD7 LIG4 FOXO3 RFC4 MNDA DDX23 SQSTM1 HIPK1 RING1 CUL4B TRIM49
SYK CCNA1 PHKG2 RNF20 STK3 RNF41 CDK1 TRIM8 RUVBL1 CHEK2 RPS6KA1 UHRF2 FCGR2A MAPK8 MKRN3 RCHY1 STAT3 TGFBR1 NFKB2 RAG1 RANBP2 CHEK1 RPA3 APC RYBP
TLK2 RFC3 XPO1 PBK IRF9 PLK3 CSNK1E CAND1 MTPN RBL2 PRKACA SMARCD2 MAP3K5 NEK2 CCNB1 CABLES2 CCNG1 CDK9 AKT2 CHD4 FCRL3 PLCG2 UNC5CL VAV1 ZDHHC17
CSNK1A1 MAPK10 VCP ERBB2 PAX5 SAV1 EIF2D TRIM27 SMARCA5 FGR
